Organism: Arabidopsis thaliana
Source: Gene Ontology annotations
Aspect: cellular component
Evidence codes: IDA direct assay

Genes annotated directly (2):
- NPGR2 (no pollen germination related 2): located in, IDA PMID:34010411
- ATPI4K ALPHA (Phosphatidylinositol 3- and 4-kinase family protein): located in, IDA PMID:34010411

Further genes annotated to more specific terms (3):
AT5G64870, AT5G25260, FLOT1

GO term: membrane microdomain
A membrane region with a lipid composition that is distinct from that of the membrane regions that surround it.
Identifier: GO:0098857
Parent terms: is a membrane
Child terms with annotated genes: membrane raft (3)
